Gene list: Bethlem myopathy
Species: Homo sapiens
Database: Enrichr library Rare Diseases AutoRIF ARCHS4 Predictions
Set type: genes associated with a disease
Resource: https://amp.pharm.mssm.edu/geneshot/

Genes (200):
PXDN, PDLIM7, EHD2, NFE2L1, ARHGEF17, SPEG, ANXA6, GANAB, FURIN, MYBPC1, ACTN1, HDLBP, NIBAN2, WDR1, GALNT2, FLII, DAPK3, FBLN5, ZC3H7B, TNS1, NID1, ZBTB47, RCN3, NCOR2, MYPN,
SKI, UBR4, TPM2, CARM1, MFGE8, OGDH, C1S, MAP4, MRC2, AKT1, P4HB, SSC5D, CREB3L1, SLC4A2, SCARF2, H6PD, MYLK, RP11-958N24.1, TAOK2, SETD7, COL1A2, MYL9, SMTN, LAMA4, MYO18A,
DDR2, NID2, ATP2B4, ADGRA2, KANK2, CHPF, COL4A2, MFN2, NOTCH2, MRGPRF, PRKACA, NUCB1, INPPL1, MXRA8, LMO7, FBN1, SYDE1, HEG1, UPF1, MMP14, COL16A1, LAMC1, COL15A1, LOXL1, LRP1,
NOP9, SYPL2, NDST1, CSPG4, COL5A1, SDF4, SH3PXD2A, FYCO1, MYH9, PRRX1, LAMB2, RRBP1, ADAMTS2, CHPF2, NFIC, PTK7, ANO6, PPP1R3C, FN1, MPRIP, COL6A3, FLNA, CDC42BPB, MAPKAPK2, ACTN4,
SUPT6H, CAVIN1, MMP2, CD248, ANKRD52, GPC1, EVC, LRP10, COPZ2, MYO1C, EFEMP2, NOMO1, SNX33, LASP1, LAMB1, ADAM33, TRIOBP, ZSWIM8, KIF1C, RP11-766F14.2, SYNM, JCAD, OBSCN, FHL1, FBLN2,
CD151, PIEZO1, MYOM3, PDE4DIP, SH3BP5L, CRTAP, COL6A2, DES, PLXNB2, SERPINH1, DLST, TIMP2, CLIC4, KIF13A, TRAM2, COL1A1, RAB11FIP5, ZNF469, ABL1, CYTH3, IGFBP4, SLC39A7, TEAD1, PDGFRB, POFUT2,
VASN, EHBP1L1, LAMA2, SVIL, PARVA, JPH2, TFE3, ZYX, TAGLN, LOXL2, ZDHHC5, HSPB6, PCOLCE, KLHL41, TBC1D2B, FKBP10, CNOT12, FSTL1, ATP2A2, COL6A1, VCL, STYXL2, COL12A1, MYOM1, SLC12A4,
WDTC1, COL5A2, KIRREL1, TLN1, TPM4, PLOD1, PACSIN3, ECE1, GAS6, EMILIN1, SEC61A1, LTBP2, LOX, IGF2R, GBF1, AC013461.1, CKAP4, EIF4G1, TNS2, TSPAN9, COL3A1, LTBP1, INF2, C1R, CYB5R3
